Pathway: UMP Synthase Deficiency (Orotic Aciduria)
Species: Mus musculus
Database: SMPDB, Enrichment Map gene sets
Identifier: SMP0000219
Note: members projected from human orthologs

Genes (23):
- Ak3 (adenylate kinase 3)
- Cad (carbamoyl-phosphate synthetase 2, aspartate transcarbamylase, and dihydroorotase)
- Cant1 (calcium activated nucleotidase 1)
- Cda (cytidine deaminase)
- Cmpk2 (cytidine/uridine monophosphate kinase 2)
- Ctps1 (cytidine 5'-triphosphate synthase 1)
- Dctd (dCMP deaminase)
- Dhodh (dihydroorotate dehydrogenase)
- Dpyd (dihydropyrimidine dehydrogenase)
- Dpys (dihydropyrimidinase)
- Dut (deoxyuridine triphosphatase)
- Gda (guanine deaminase)
- Itpa (inosine triphosphatase (nucleoside triphosphate pyrophosphatase))
- Nme6 (NME/NM23 nucleoside diphosphate kinase 6)
- Nt5c2 (5'-nucleotidase, cytosolic II)
- Rrm2 (ribonucleotide reductase M2)
- Rrm2b (ribonucleotide reductase M2 B (TP53 inducible))
- Tk1 (thymidine kinase 1)
- Tymp (thymidine phosphorylase)
- Tyms (thymidylate synthase)
- Uckl1 (uridine-cytidine kinase 1-like 1)
- Upb1 (ureidopropionase, beta)
- Upp2 (uridine phosphorylase 2)
